Set: keratopathy
Species: Homo sapiens
Database: Harmonizome dataset GeneRIF Biological Term Annotations
Set type: biological term
Association: gene-biological term associations from literature-supported statements describing functions of genes
Measurement: association by literature curation

Genes (10):
- BIRC5 (baculoviral IAP repeat containing 5)
- CDKN1A (cyclin dependent kinase inhibitor 1A)
- CYP4V2 (cytochrome P450 family 4 subfamily V member 2)
- LACRT (lacritin)
- PAX6 (paired box 6)
- SOD3 (superoxide dismutase 3)
- TGFB1 (transforming growth factor beta 1)
- TGFB2 (transforming growth factor beta 2)
- TGFB3 (transforming growth factor beta 3)
- TP53 (tumor protein p53)
